# GACCCUG

Organism: Homo sapiens
Source: miEAA, miRBase Seed family mature

microRNAs (2):
hsa-miR-4725-5p, hsa-miR-504-5p
